Organism: Homo sapiens
Source: Enrichr library Orphanet Augmented 2021
Set type: genes associated with a disease
Resource: http://www.orphadata.org/

Genes (100):
- ABCC13 (ATP binding cassette subfamily C member 13 (pseudogene))
- ADGRE3 (adhesion G protein-coupled receptor E3)
- AHSP (alpha hemoglobin stabilizing protein)
- AKAP19 (A-kinase anchoring protein 19)
- ALAS2 (5'-aminolevulinate synthase 2)
- ANK1 (ankyrin 1)
- APOBEC3A (apolipoprotein B mRNA editing enzyme catalytic subunit 3A)
- BEND2 (BEN domain containing 2)
- C11orf21 (chromosome 11 open reading frame 21)
- C3orf86P (chromosome 3 open reading frame 86, pseudogene)
- CA1 (carbonic anhydrase 1)
- CEACAM8 (CEA cell adhesion molecule 8)
- CLC (Charcot-Leyden crystal galectin)
- CLEC1B (C-type lectin domain family 1 member B)
- CMTM2 (CKLF like MARVEL transmembrane domain containing 2)
- CMTM5 (CKLF like MARVEL transmembrane domain containing 5)
- CR1 (complement C3b/C4b receptor 1 (Knops blood group))
- CR1L (complement C3b/C4b receptor 1 like)
- CSF3R (colony stimulating factor 3 receptor)
- CXCR2 (C-X-C motif chemokine receptor 2)
- DEFA1 (defensin alpha 1)
- DEFA1B (defensin alpha 1B)
- DEFA3 (defensin alpha 3)
- DEFA4 (defensin alpha 4)
- EPB42 (erythrocyte membrane protein band 4.2)
- FBXO7 (F-box protein 7)
- FCGR3B (Fc gamma receptor IIIb)
- FCN1 (ficolin 1)
- GAB3 (GRB2 associated binding protein 3)
- GATA1 (GATA binding protein 1)
- GFI1B (growth factor independent 1B transcriptional repressor)
- GP6 (glycoprotein VI platelet)
- GP9 (glycoprotein IX platelet)
- GRAP2 (GRB2 related adaptor protein 2)
- GYPA (glycophorin A (MNS blood group))
- GYPB (glycophorin B (MNS blood group))
- GYPE (glycophorin E (MNS blood group))
- HBA1 (hemoglobin subunit alpha 1)
- HBA2 (hemoglobin subunit alpha 2)
- HBB (hemoglobin subunit beta)
- HBBP1 (hemoglobin subunit beta pseudogene 1)
- HBD (hemoglobin subunit delta)
- HBG1 (hemoglobin subunit gamma 1)
- HBG2 (hemoglobin subunit gamma 2)
- HBM (hemoglobin subunit mu)
- HBQ1 (hemoglobin subunit theta 1)
- HBZ (hemoglobin subunit zeta)
- HCG27 (HLA complex group 27)
- HEMGN (hemogen)
- IFIT1B (interferon induced protein with tetratricopeptide repeats 1B)
- ITGA2B (integrin subunit alpha 2b)
- KEL (Kell metallo-endopeptidase (Kell blood group))
- KLF1 (KLF transcription factor 1)
- LGALS12 (galectin 12)
- LILRA2 (leukocyte immunoglobulin like receptor A2)
- LILRA5 (leukocyte immunoglobulin like receptor A5)
- LOXHD1 (lipoxygenase homology PLAT domains 1)
- LY6G6E (lymphocyte antigen 6 family member G6E (pseudogene))
- LY6G6F (lymphocyte antigen 6 family member G6F)
- LYL1 (LYL1 basic helix-loop-helix family member)
- MARCHF8 (membrane associated ring-CH-type finger 8)
- MEFV (MEFV innate immunity regulator, pyrin)
- MFSD2B (MFSD2 lysolipid transporter B, sphingolipid)
- MPIG6B (megakaryocyte and platelet inhibitory receptor G6b)
- MPP1 (MAGUK p55 scaffold protein 1)
- MS4A3 (membrane spanning 4-domains A3)
- MYL4 (myosin light chain 4)
- NFE2 (nuclear factor, erythroid 2)
- NLRP12 (NLR family pyrin domain containing 12)
- OR2W3 (olfactory receptor family 2 subfamily W member 3)
- PADI4 (peptidyl arginine deiminase 4)
- PF4 (platelet factor 4)
- PGLYRP1 (peptidoglycan recognition protein 1)
- PHOSPHO1 (phosphoethanolamine/phosphocholine phosphatase 1)
- PPBP (pro-platelet basic protein)
- PRAM1 (PML-RARA regulated adaptor molecule 1)
- RASGRP4 (RAS guanyl releasing protein 4)
- RGS18 (regulator of G protein signaling 18)
- RHAG (Rh associated glycoprotein)
- RHD (Rh blood group D antigen)
- SLC11A1 (solute carrier family 11 member 1)
- SLC24A4 (solute carrier family 24 member 4)
- SLC25A37 (solute carrier family 25 member 37)
- SLC26A8 (solute carrier family 26 member 8)
- SLC4A1 (solute carrier family 4 member 1 (Diego blood group))
- SLFN14 (schlafen family member 14)
- SOFU1 (sperm-oocyte fusion factor 1)
- SPTA1 (spectrin alpha, erythrocytic 1)
- SPTB (spectrin beta, erythrocytic)
- TAL1 (TAL bHLH transcription factor 1, erythroid differentiation factor)
- TANGO2 (transport and golgi organization 2 homolog)
- TESPA1 (thymocyte expressed, positive selection associated 1)
- TREML1 (triggering receptor expressed on myeloid cells like 1)
- TREML2 (triggering receptor expressed on myeloid cells like 2)
- TRIM10 (tripartite motif containing 10)
- TRIM58 (tripartite motif containing 58)
- TSPAN16 (tetraspanin 16)
- TSPAN32 (tetraspanin 32)
- TUBB1 (tubulin beta 1 class VI)
- USP15 (ubiquitin specific peptidase 15)

Set: Hereditary spherocytosis ORPHA:822
